Organism: Xenopus laevis
Source: Xenbase phenotype annotations

Genes whose perturbation gives this phenotype (2):
- dstn.L (destrin, actin depolymerizing factor L homeolog): morpholino injection PMID:38825188
- dstn.S (destrin, actin depolymerizing factor S homeolog): morpholino injection PMID:38825188

Phenotype: abnormal main body axis morphology
Any unspecified morphological anomaly of the main body axis, such as, for example, abnormal shape or colour.
Identifier: XPO:0142063
Synonyms: abnormal morphology of main body axis
